Genes needed for lifespan extension by dietary restriction
Drosophila melanogaster, GenDR

Genes (27):
- Cbs (Cystathionine beta-synthase)
- foxo (forkhead box, sub-group O)
- InR (Insulin-like receptor)
- Etfb (Electron transfer flavoprotein beta subunit)
- sug (sugarbabe)
- chico (chico)
- COX5B (Cytochrome c oxidase subunit 5B)
- ND-SGDH (NADH dehydrogenase (ubiquinone) SGDH subunit)
- Ilp5 (Insulin-like peptide 5)
- ATPsynbetaL (ATP synthase, beta subunit-like)
- Gdh (Glutamate dehydrogenase)
- Sirt1 (Sirtuin 1)
- Orco (Odorant receptor co-receptor)
- rpr (reaper)
- p53 (p53)
- Ire1 (Inositol-requiring enzyme-1)
- Men (Malic enzyme)
- Mtpalpha (Mitochondrial trifunctional protein alpha subunit)
- Mdh2 (Malate dehydrogenase 2)
- Indy (I'm not dead yet)
- Thor (thor)
- Ilp2 (Insulin-like peptide 2)
- Akh (Adipokinetic hormone)
- Ilp3 (Insulin-like peptide 3)
- gig (gigas)
- Hex-C (Hexokinase C)
- HDAC1 (Histone deacetylase 1)
